# negative regulation of receptor recycling

Organism: Gallus gallus
Source: Gene Ontology annotations
Aspect: biological process
Evidence codes: IBA biological aspect of ancestor; IEA electronic annotation

Any process that stops, prevents, or reduces the rate of receptor recycling.

Genes annotated directly (4):
- AP1AR (adaptor related protein complex 1 associated regulatory protein): involved in, IEA
- OPTN (optineurin): involved in, IEA
- PCSK9 (proprotein convertase subtilisin/kexin type 9): involved in, IEA
- TRAT1 (T cell receptor associated transmembrane adaptor 1): involved in, IBA

Identifier: GO:0001920
Synonyms: down regulation of receptor recycling; down-regulation of receptor recycling; downregulation of receptor recycling
Parent terms: is a regulation of receptor recycling; is a negative regulation of macromolecule metabolic process; is a negative regulation of signaling
Regulates: negatively regulates receptor recycling
